Organism: Rattus norvegicus
Source: miEAA, GO Annotations indirect mature

microRNAs (3):
rno-miR-101a-3p, rno-miR-200a-3p, rno-miR-30b-5p

microRNA set: positive regulation of epithelial cell differentiation (GO:0030858)
